# Interleukin signaling pathway

Organism: Homo sapiens
Source: Harmonizome dataset PANTHER Pathways
Set type: pathway
Association: protein-pathway associations from curated pathways
Measurement: association by literature curation

Genes (90):
- AKT1 (AKT serine/threonine kinase 1)
- AKT2 (AKT serine/threonine kinase 2)
- AKT3 (AKT serine/threonine kinase 3)
- ARAF (A-Raf proto-oncogene, serine/threonine kinase)
- BAD (BCL2 associated agonist of cell death)
- BRAF (B-Raf proto-oncogene, serine/threonine kinase)
- CDKN1A (cyclin dependent kinase inhibitor 1A)
- CDKN1B (cyclin dependent kinase inhibitor 1B)
- CHUK (component of inhibitor of nuclear factor kappa B kinase complex)
- CXCL8 (C-X-C motif chemokine ligand 8)
- CXCR1 (C-X-C motif chemokine receptor 1)
- CXCR2 (C-X-C motif chemokine receptor 2)
- ELK1 (ETS transcription factor ELK1)
- ELK3 (ETS transcription factor ELK3)
- ELK4 (ETS transcription factor ELK4)
- FOS (Fos proto-oncogene, AP-1 transcription factor subunit)
- FOXO3 (forkhead box O3)
- GSK3B (glycogen synthase kinase 3 beta)
- IKBKB (inhibitor of nuclear factor kappa B kinase subunit beta)
- IL10 (interleukin 10)
- IL10RA (interleukin 10 receptor subunit alpha)
- IL10RB (interleukin 10 receptor subunit beta)
- IL11 (interleukin 11)
- IL11RA (interleukin 11 receptor subunit alpha)
- IL12RB1 (interleukin 12 receptor subunit beta 1)
- IL12RB2 (interleukin 12 receptor subunit beta 2)
- IL13 (interleukin 13)
- IL13RA1 (interleukin 13 receptor subunit alpha 1)
- IL13RA2 (interleukin 13 receptor subunit alpha 2)
- IL15 (interleukin 15)
- IL15RA (interleukin 15 receptor subunit alpha)
- IL17A (interleukin 17A)
- IL17F (interleukin 17F)
- IL18 (interleukin 18)
- IL1A (interleukin 1 alpha)
- IL2 (interleukin 2)
- IL20RA (interleukin 20 receptor subunit alpha)
- IL21 (interleukin 21)
- IL23A (interleukin 23 subunit alpha)
- IL2RA (interleukin 2 receptor subunit alpha)
- IL2RB (interleukin 2 receptor subunit beta)
- IL3RA (interleukin 3 receptor subunit alpha)
- IL4 (interleukin 4)
- IL4R (interleukin 4 receptor)
- IL5 (interleukin 5)
- IL5RA (interleukin 5 receptor subunit alpha)
- IL6 (interleukin 6)
- IL6R (interleukin 6 receptor)
- IL6ST (interleukin 6 cytokine family signal transducer)
- IL7 (interleukin 7)
- IL9 (interleukin 9)
- IRS1 (insulin receptor substrate 1)
- IRS2 (insulin receptor substrate 2)
- JAK3 (Janus kinase 3)
- MAPK1 (mitogen-activated protein kinase 1)
- MAPK15 (mitogen-activated protein kinase 15)
- MAPK3 (mitogen-activated protein kinase 3)
- MAPK6 (mitogen-activated protein kinase 6)
- MAPK7 (mitogen-activated protein kinase 7)
- MAPKAPK2 (MAPK activated protein kinase 2)
- MKNK1 (MAPK interacting serine/threonine kinase 1)
- MKNK2 (MAPK interacting serine/threonine kinase 2)
- MTOR (mechanistic target of rapamycin kinase)
- MYC (MYC proto-oncogene, bHLH transcription factor)
- NOS3 (nitric oxide synthase 3)
- NRAS (NRAS proto-oncogene, GTPase)
- PDPK1 (3-phosphoinositide dependent protein kinase 1)
- PIK3CA (phosphatidylinositol-4,5-bisphosphate 3-kinase catalytic subunit alpha)
- PIK3CB (phosphatidylinositol-4,5-bisphosphate 3-kinase catalytic subunit beta)
- RAF1 (Raf-1 proto-oncogene, serine/threonine kinase)
- RASA1 (RAS p21 protein activator 1)
- RPS6KA1 (ribosomal protein S6 kinase A1)
- RPS6KA2 (ribosomal protein S6 kinase A2)
- RPS6KA3 (ribosomal protein S6 kinase A3)
- RPS6KA6 (ribosomal protein S6 kinase A6)
- SHC1 (SHC adaptor protein 1)
- SLA2 (Src like adaptor 2)
- SOS1 (SOS Ras/Rac guanine nucleotide exchange factor 1)
- SOS2 (SOS Ras/Rho guanine nucleotide exchange factor 2)
- SPI1 (Spi-1 proto-oncogene)
- SPIB (Spi-B transcription factor)
- SPIC (Spi-C transcription factor)
- SRF (serum response factor)
- STAT1 (signal transducer and activator of transcription 1)
- STAT2 (signal transducer and activator of transcription 2)
- STAT3 (signal transducer and activator of transcription 3)
- STAT4 (signal transducer and activator of transcription 4)
- STAT5A (signal transducer and activator of transcription 5A)
- STAT5B (signal transducer and activator of transcription 5B)
- STAT6 (signal transducer and activator of transcription 6)

Link: http://www.pantherdb.org/pathway/pathDetail.do?clsAccession=P00036
